Compound: 4-HYDROXYESTRADIOL
Species: Homo sapiens
Database: DGIdb

Targets (7):
- BAZ2B (bromodomain adjacent to zinc finger domain 2B): DTC
- CBX1 (chromobox 1): DTC
- GAA (alpha glucosidase): DTC
- KDM4A (lysine demethylase 4A): DTC
- KDM4E (lysine demethylase 4E): DTC
- MAPT (microtubule associated protein tau): DTC
- MPI (mannose phosphate isomerase): DTC
